# MBL2 (mannose binding lectin 2) (part 1 of 4)

Organism: Homo sapiens
Source: TFLink, small- and large-scale evidence

Targets (13480):
A1CF, A2ML1, AAAS, AACS, AADAT, AAGAB, AAK1, AAMDC, AAMP, AANAT, AAR2, AARD, AARS1, AARS2, AARSD1, AASDH, AASDHPPT, AASS, AATF, ABCA1, ABCA2, ABCA3, ABCA4, ABCA5, ABCA7,
ABCA8, ABCB10, ABCB4, ABCB6, ABCB7, ABCB8, ABCB9, ABCC1, ABCC10, ABCC11, ABCC12, ABCC2, ABCC3, ABCC4, ABCC5, ABCC8, ABCD1, ABCD2, ABCD3, ABCD4, ABCE1, ABCF1, ABCF2, ABCF3, ABCG1,
ABCG2, ABHD10, ABHD11, ABHD12, ABHD13, ABHD14A, ABHD14A-ACY1, ABHD14B, ABHD15, ABHD16A, ABHD17A, ABHD17B, ABHD17C, ABHD18, ABHD2, ABHD3, ABHD4, ABHD5, ABHD6, ABHD8, ABI1, ABI2, ABITRAM, ABL1, ABL2,
ABLIM1, ABLIM2, ABLIM3, ABR, ABRAXAS1, ABRAXAS2, ABT1, ABTB1, ABTB2, ABTB3, ACAA1, ACAA2, ACACA, ACACB, ACAD10, ACAD11, ACAD8, ACAD9, ACADL, ACADM, ACADSB, ACADVL, ACAP2, ACAP3, ACAT1,
ACAT2, ACBD3, ACBD4, ACBD5, ACBD7, ACCS, ACD, ACE, ACER2, ACER3, ACHE, ACIN1, ACKR2, ACLY, ACMSD, ACO1, ACO2, ACOT1, ACOT11, ACOT13, ACOT2, ACOT6, ACOT7, ACOT8, ACOT9,
ACOX1, ACOX2, ACOX3, ACOXL, ACP1, ACP2, ACP3, ACP6, ACSF2, ACSF3, ACSL1, ACSL3, ACSL4, ACSL6, ACSM3, ACSS1, ACSS2, ACSS3, ACTA2, ACTB, ACTG1, ACTL6B, ACTL8, ACTMAP, ACTN1,
ACTN2, ACTN3, ACTN4, ACTR10, ACTR1A, ACTR1B, ACTR2, ACTR3, ACTR3B, ACTR3C, ACTR5, ACTR6, ACTR8, ACTRT3, ACVR1, ACVR1B, ACVR1C, ACVR2A, ACVR2B, ACVRL1, ACY1, ACYP1, ACYP2, ADA, ADA2,
ADAM10, ADAM11, ADAM12, ADAM15, ADAM17, ADAM22, ADAM29, ADAM32, ADAM33, ADAM9, ADAMTS1, ADAMTS10, ADAMTS14, ADAMTS15, ADAMTS16, ADAMTS17, ADAMTS18, ADAMTS19, ADAMTS2, ADAMTS3, ADAMTS5, ADAMTS7, ADAMTS9, ADAMTSL1, ADAMTSL2,
ADAMTSL3, ADAMTSL4, ADAMTSL5, ADAP1, ADAP2, ADAR, ADARB1, ADARB2, ADAT1, ADAT2, ADAT3, ADCK1, ADCK2, ADCK5, ADCY1, ADCY2, ADCY3, ADCY4, ADCY6, ADCY7, ADCY9, ADCYAP1, ADD2, ADD3, ADGB,
ADGRA2, ADGRA3, ADGRB1, ADGRB2, ADGRB3, ADGRE2, ADGRE3, ADGRE5, ADGRF3, ADGRG1, ADGRG2, ADGRG6, ADGRG7, ADGRL1, ADGRL2, ADGRV1, ADH1B, ADH1C, ADH5, ADHFE1, ADI1, ADIPOQ, ADIPOR1, ADIPOR2, ADIRF,
ADISSP, ADK, ADM, ADM2, ADNP, ADNP2, ADO, ADORA1, ADORA2A, ADORA2B, ADPGK, ADPRH, ADPRHL1, ADPRM, ADPRS, ADRA1A, ADRA1D, ADRA2A, ADRA2B, ADRA2C, ADRB1, ADRM1, ADSL, ADSS1, ADSS2,
ADTRP, AEBP1, AEBP2, AEN, AFAP1, AFAP1L1, AFAP1L2, AFDN, AFF1, AFF3, AFF4, AFG1L, AFG2A, AFG2B, AFG3L2, AFMID, AFTPH, AGA, AGAP1, AGAP2, AGAP3, AGBL1, AGBL3, AGBL5, AGFG1,
AGFG2, AGGF1, AGK, AGL, AGMAT, AGO1, AGO2, AGO3, AGO4, AGPAT1, AGPAT2, AGPAT3, AGPAT5, AGPS, AGR2, AGR3, AGRN, AGT, AGTPBP1, AGTR1, AGXT, AHCTF1, AHCY, AHCYL1, AHCYL2,
AHDC1, AHI1, AHNAK, AHR, AHRR, AHSA1, AHSA2P, AIDA, AIF1L, AIFM1, AIFM2, AIG1, AIMP1, AIMP2, AIP, AIPL1, AIRIM, AJAP1, AJUBA, AK1, AK2, AK3, AK4, AK5, AK6,
AK7, AK9, AKAP1, AKAP10, AKAP11, AKAP12, AKAP13, AKAP17A, AKAP3, AKAP5, AKAP6, AKAP7, AKAP8, AKAP8L, AKAP9, AKIP1, AKIRIN1, AKIRIN2, AKR1A1, AKR1C3, AKR1D1, AKR1E2, AKR7A2, AKT1, AKT1S1,
AKT2, AKT3, AKTIP, ALAD, ALAS1, ALB, ALCAM, ALDH16A1, ALDH18A1, ALDH1A1, ALDH1A2, ALDH1A3, ALDH1B1, ALDH1L1, ALDH1L2, ALDH2, ALDH3A1, ALDH3A2, ALDH3B1, ALDH3B2, ALDH4A1, ALDH5A1, ALDH6A1, ALDH7A1, ALDH9A1,
ALDOA, ALDOC, ALG1, ALG10, ALG10B, ALG11, ALG13, ALG14, ALG1L1P, ALG2, ALG3, ALG5, ALG6, ALG8, ALG9, ALKAL1, ALKAL2, ALKBH1, ALKBH2, ALKBH3, ALKBH4, ALKBH5, ALKBH6, ALKBH8, ALMS1,
ALOX12B, ALOX15, ALOX5, ALOXE3, ALPK1, ALPL, ALS2, ALS2CL, ALX4, ALYREF, AMACR, AMBP, AMBRA1, AMD1, AMDHD1, AMDHD2, AMER1, AMER3, AMFR, AMIGO1, AMIGO2, AMIGO3, AMMECR1, AMMECR1L, AMN,
AMN1, AMOTL1, AMOTL2, AMPD2, AMPD3, AMPH, AMTN, AMZ1, AMZ2, ANAPC1, ANAPC10, ANAPC11, ANAPC13, ANAPC15, ANAPC16, ANAPC2, ANAPC4, ANAPC5, ANAPC7, ANG, ANGEL1, ANGEL2, ANGPT1, ANGPTL2, ANGPTL3,
ANGPTL4, ANGPTL6, ANK1, ANK2, ANK3, ANKAR, ANKDD1A, ANKEF1, ANKFN1, ANKFY1, ANKH, ANKHD1, ANKHD1-EIF4EBP3, ANKIB1, ANKLE1, ANKLE2, ANKMY1, ANKMY2, ANKRA2, ANKRD10, ANKRD12, ANKRD13A, ANKRD13B, ANKRD13C, ANKRD13C-DT,
ANKRD13D, ANKRD16, ANKRD17, ANKRD18A, ANKRD18B, ANKRD2, ANKRD20A3P, ANKRD20A4P, ANKRD20A8P, ANKRD22, ANKRD23, ANKRD24, ANKRD26, ANKRD27, ANKRD28, ANKRD29, ANKRD30BL, ANKRD31, ANKRD33B, ANKRD34A, ANKRD36, ANKRD36B, ANKRD36C, ANKRD37, ANKRD39,
ANKRD40, ANKRD40CL, ANKRD42, ANKRD44, ANKRD46, ANKRD49, ANKRD50, ANKRD52, ANKRD53, ANKRD54, ANKRD6, ANKRD62, ANKRD63, ANKRD9, ANKS1A, ANKS1B, ANKS3, ANKS6, ANKUB1, ANKZF1, ANLN, ANO1, ANO10, ANO2, ANO3,
ANO4, ANO6, ANO7, ANO8, ANO9, ANP32A, ANP32B, ANP32E, ANPEP, ANTKMT, ANTXR1, ANTXR2, ANXA1, ANXA10, ANXA11, ANXA2, ANXA2R, ANXA3, ANXA4, ANXA5, ANXA6, AOC2, AOPEP, AOX1, AP1AR,
AP1B1, AP1G1, AP1G2, AP1M1, AP1M2, AP1S1, AP1S2, AP1S3, AP2A1, AP2A2, AP2B1, AP2M1, AP2S1, AP3B1, AP3B2, AP3D1, AP3M1, AP3M2, AP3S1, AP3S2, AP4B1, AP4E1, AP4M1, AP4S1, AP5B1,
AP5M1, AP5S1, AP5Z1, APAF1, APBA1, APBA2, APBA3, APBB1, APBB2, APBB3, APC, APC2, APCDD1, APEH, APELA, APEX1, APEX2, APH1A, APH1B, API5, APIP, APLF, APLP1, APLP2, APMAP,
APOBEC2, APOBEC3B, APOD, APOF, APOH, APOL2, APOL3, APOLD1, APOM, APOO, APOOL, APP, APPBP2, APPL1, APPL2, APTX, AQP11, AQP3, AQP4, AQP5, AQP6, AQP7, AQR, AR, ARAF,
ARAP1, ARAP2, ARAP3, ARB2A, ARCN1, AREG, AREL1, ARF1, ARF3, ARF4, ARF5, ARF6, ARFGAP1, ARFGAP2, ARFGAP3, ARFGEF1, ARFGEF2, ARFGEF3, ARFIP1, ARFIP2, ARFRP1, ARG2, ARGLU1, ARHGAP1, ARHGAP10,
ARHGAP11A, ARHGAP11B, ARHGAP12, ARHGAP15, ARHGAP18, ARHGAP19, ARHGAP20, ARHGAP21, ARHGAP22, ARHGAP23, ARHGAP24, ARHGAP25, ARHGAP26, ARHGAP27, ARHGAP28, ARHGAP29, ARHGAP31, ARHGAP32, ARHGAP33, ARHGAP4, ARHGAP40, ARHGAP42, ARHGAP44, ARHGAP45, ARHGAP5,
ARHGAP8, ARHGAP9, ARHGDIA, ARHGDIB, ARHGEF1, ARHGEF10, ARHGEF10L, ARHGEF11, ARHGEF12, ARHGEF16, ARHGEF17, ARHGEF18, ARHGEF19, ARHGEF2, ARHGEF25, ARHGEF26, ARHGEF28, ARHGEF3, ARHGEF33, ARHGEF37, ARHGEF38, ARHGEF39, ARHGEF4, ARHGEF40, ARHGEF6,
ARHGEF7, ARHGEF9, ARID1A, ARID1B, ARID2, ARID3A, ARID3B, ARID3C, ARID4A, ARID4B, ARID5A, ARID5B, ARIH1, ARIH2, ARK2C, ARK2N, ARL1, ARL10, ARL13B, ARL14EP, ARL15, ARL16, ARL17A, ARL2, ARL2-SNX15,
ARL2BP, ARL3, ARL4A, ARL4C, ARL4D, ARL5A, ARL5B, ARL6, ARL6IP1, ARL6IP4, ARL6IP5, ARL6IP6, ARL8A, ARL8B, ARLN, ARMC1, ARMC10, ARMC2, ARMC3, ARMC5, ARMC6, ARMC7, ARMC8, ARMC9, ARMCX3,
ARMCX4, ARMCX5, ARMH3, ARMH4, ARNT, ARNT2, ARPC1A, ARPC1B, ARPC2, ARPC3, ARPC4, ARPC4-TTLL3, ARPC5, ARPC5L, ARPIN, ARPIN-AP3S2, ARPP19, ARRB1, ARRB2, ARRDC1, ARRDC2, ARRDC3, ARRDC4, ARSA, ARSD,
ARSG, ARSI, ARSJ, ARSK, ART1, ART4, ARTN, ARV1, ARVCF, ARX, ASAH1, ASAH2B, ASAP1, ASAP2, ASAP3, ASB1, ASB13, ASB16, ASB18, ASB3, ASB5, ASB6, ASB7, ASB8, ASB9,
ASCC1, ASCC2, ASCC3, ASDURF, ASF1A, ASF1B, ASH1L, ASH2L, ASIC1, ASIC2, ASIC3, ASIC4, ASL, ASMTL, ASNS, ASNSD1, ASPH, ASPHD2, ASPM, ASPNAT, ASPSCR1, ASRGL1, ASS1, ASTE1, ASTL,
ASTN1, ASTN2, ASXL1, ASXL2, ATAD1, ATAD2, ATAD2B, ATAD3A, ATAD3B, ATAD5, ATAT1, ATCAY, ATE1, ATF1, ATF2, ATF3, ATF4, ATF5, ATF6, ATF6B, ATF7, ATF7-NPFF, ATF7IP, ATG10, ATG101,
ATG12, ATG13, ATG14, ATG16L1, ATG16L2, ATG2A, ATG2B, ATG3, ATG4A, ATG4B, ATG4C, ATG4D, ATG5, ATG7, ATG9A, ATG9B, ATIC, ATL1, ATL2, ATL3, ATM, ATMIN, ATN1, ATOH1, ATOH8,
ATOSA, ATOSB, ATOX1, ATP10A, ATP10D, ATP11A, ATP11B, ATP11C, ATP12A, ATP13A1, ATP13A2, ATP13A3, ATP13A4, ATP1A1, ATP1A3, ATP1B1, ATP1B3, ATP23, ATP2A1, ATP2A2, ATP2A3, ATP2B1, ATP2B2, ATP2B4, ATP2C1,
ATP2C2, ATP5F1A, ATP5F1B, ATP5F1C, ATP5F1D, ATP5F1E, ATP5IF1, ATP5MC1, ATP5MC2, ATP5MC3, ATP5ME, ATP5MF, ATP5MF-PTCD1, ATP5MG, ATP5MJ, ATP5MK, ATP5PB, ATP5PD, ATP5PF, ATP5PO, ATP6AP1, ATP6AP1L, ATP6AP2, ATP6V0A1, ATP6V0A2,
ATP6V0A4, ATP6V0B, ATP6V0C, ATP6V0D1, ATP6V0E1, ATP6V0E2, ATP6V1A, ATP6V1B2, ATP6V1C1, ATP6V1C2, ATP6V1D, ATP6V1E1, ATP6V1E2, ATP6V1F, ATP6V1G1, ATP6V1G2, ATP6V1G2-DDX39B, ATP6V1H, ATP7A, ATP7B, ATP8A1, ATP8A2, ATP8B1, ATP8B2, ATP8B4,
ATP9A, ATP9B, ATPAF1, ATPAF2, ATPSCKMT, ATR, ATRAID, ATRIP, ATRN, ATRNL1, ATRX, ATXN1, ATXN1L, ATXN2, ATXN2L, ATXN3, ATXN7, ATXN7L1, ATXN7L2, ATXN7L3, ATXN7L3B, AUH, AUNIP, AUP1, AURKA,
AURKAIP1, AURKB, AUTS2, AVIL, AVPI1, AVPR1A, AVPR1B, AXDND1, AXIN1, AXIN2, AXL, AZI2, AZIN1, B2M, B3GALNT1, B3GALNT2, B3GALT4, B3GALT5, B3GALT6, B3GAT1, B3GAT2, B3GAT3, B3GLCT, B3GNT4, B3GNT5,
B3GNT7, B4GALNT1, B4GALNT2, B4GALNT3, B4GALNT4, B4GALT1, B4GALT4, B4GALT5, B4GALT6, B4GALT7, B4GAT1, B9D1, B9D2, BAALC, BAAT, BABAM1, BABAM2, BACE1, BACE2, BACH1, BACH2, BAD, BAG1, BAG2, BAG3,
BAG4, BAG5, BAG6, BAHCC1, BAHD1, BAIAP2, BAIAP2L1, BAIAP2L2, BAK1, BAMBI, BANF1, BANK1, BANP, BAP1, BAP18, BARD1, BARHL1, BARHL2, BARX2, BASP1, BATF, BATF3, BAX, BAZ1A, BAZ1B,
BAZ2A, BAZ2B, BBC3, BBIP1, BBLN, BBOF1, BBS1, BBS10, BBS2, BBS4, BBS5, BBS7, BBS9, BBX, BCAM, BCAN, BCAP29, BCAP31, BCAR1, BCAR3, BCAS1, BCAS2, BCAS3, BCAS4, BCAT1,
BCAT2, BCCIP, BCDIN3D, BCHE, BCKDHA, BCKDHB, BCKDK, BCL10, BCL11A, BCL11B, BCL2, BCL2L1, BCL2L11, BCL2L12, BCL2L13, BCL2L14, BCL2L2, BCL3, BCL6, BCL6B, BCL7A, BCL7B, BCL7C, BCL9, BCL9L,
BCLAF1, BCO1, BCO2, BCOR, BCORL1, BCR, BCS1L, BDH1, BDH2, BDKRB1, BDKRB2, BDNF, BDP1, BEAN1, BECN1, BEGAIN, BEND3, BEND4, BEND5, BEND6, BEND7, BEST3, BET1, BET1L, BFAR,
BFSP1, BHLHA15, BHLHE23, BHLHE40, BHLHE41, BHMT2, BICC1, BICD1, BICD2, BICDL1, BICRA, BICRAL, BID, BIK, BIN1, BIN3, BIRC2, BIRC3, BIRC5, BIRC6, BIRC7, BIVM, BKGD, BLCAP, BLM,
BLMH, BLNK, BLOC1S1, BLOC1S2, BLOC1S3, BLOC1S4, BLOC1S5, BLOC1S5-TXNDC5, BLOC1S6, BLTP1, BLTP2, BLTP3A, BLTP3B, BLVRA, BLVRB, BLZF1, BMAL1, BMAL2, BMF, BMI1, BMP1, BMP2, BMP2K, BMP4, BMP7,
BMP8A, BMP8B, BMPER, BMPR1A, BMPR1B, BMPR2, BMS1, BMX, BNC1, BNC2, BNIP1, BNIP2, BNIP3, BOC, BOD1, BOD1L1, BOLA1, BOLA3, BOP1, BORA, BORCS5, BORCS7, BORCS7-ASMT, BORCS8, BPGM,
BPHL, BPIFA1, BPIFB2, BPIFB3, BPNT1, BPNT2, BPTF, BRAF, BRAP, BRAT1, BRCA1, BRCA2, BRD1, BRD10, BRD2, BRD3, BRD3OS, BRD4, BRD7, BRD8, BRD9, BRF1, BRF2, BRI3, BRI3BP,
BRINP1, BRINP2, BRINP3, BRIP1, BRIX1, BRK1, BRME1, BRMS1, BRMS1L, BROX, BRPF1, BRPF3, BRS3, BRSK1, BRSK2, BRWD1, BRWD3, BSCL2, BSDC1, BSG, BSN, BSPRY, BTAF1, BTBD1, BTBD10,
BTBD18, BTBD2, BTBD3, BTBD6, BTBD7, BTBD9, BTC, BTD, BTF3, BTF3L4, BTG1, BTG2, BTG3, BTK, BTN3A1, BTN3A2, BTN3A3, BTNL8, BTNL9, BTRC, BUB1, BUB1B, BUB3, BUD13, BUD23,
BUD31, BYSL, BZW1, BZW2, C10orf143, C10orf67, C10orf90, C11orf24, C11orf52, C11orf65, C11orf68, C11orf71, C11orf91, C11orf96, C11orf97, C11orf98, C12orf42, C12orf43, C12orf56, C12orf57, C12orf60, C12orf76, C13orf46, C14orf119, C14orf132,
C14orf39, C14orf93, C15orf40, C15orf61, C16orf86, C16orf95, C17orf100, C17orf58, C17orf67, C17orf75, C18orf21, C18orf32, C18orf54, C19orf12, C19orf25, C19orf38, C19orf44, C19orf47, C19orf48P, C19orf53, C19orf73, C1D, C1GALT1, C1GALT1C1, C1orf105,
C1orf116, C1orf122, C1orf159, C1orf162, C1orf174, C1orf185, C1orf198, C1orf21, C1orf216, C1orf35, C1orf50, C1orf52, C1orf53, C1orf56, C1orf74, C1QBP, C1QL1, C1QL4, C1QTNF1, C1QTNF6, C1R, C1RL, C1S, C2, C20orf203,
C20orf204, C21orf58, C21orf91, C22orf23, C22orf39, C22orf46P, C2CD2, C2CD2L, C2CD3, C2CD4A, C2CD4B, C2CD4C, C2CD5, C2orf15, C2orf42, C2orf68, C2orf69, C2orf72, C2orf76, C2orf81, C2orf92, C3orf18, C3orf36, C3orf38, C3orf49,
C3orf52, C3orf62, C3orf70, C3orf80, C4orf33, C4orf36, C4orf46, C4orf51, C5, C5AR1, C5orf15, C5orf22, C5orf24, C5orf34, C5orf47, C5orf52, C5orf63, C6orf120, C6orf132, C6orf136, C6orf47, C6orf52, C6orf58, C6orf62, C6orf89,
C7orf25, C7orf57, C8G, C8orf33, C8orf34, C8orf44, C8orf58, C8orf76, C8orf82, C9, C9orf152, C9orf40, C9orf43, C9orf72, C9orf78, C9orf85, CA1, CA10, CA11, CA12, CA13, CA2, CA7, CA8, CA9,
CAAP1, CAB39, CAB39L, CABCOCO1, CABIN1, CABLES1, CABLES2, CABP1, CABP4, CABP7, CABYR, CACFD1, CACHD1, CACNA1A, CACNA1B, CACNA1C, CACNA1D, CACNA1E, CACNA1G, CACNA1H, CACNA2D1, CACNA2D2, CACNA2D3, CACNA2D4, CACNB1,
CACNB2, CACNB3, CACNB4, CACNG4, CACNG6, CACNG8, CACTIN, CACUL1, CACYBP, CAD, CADM1, CADM2, CADM4, CADPS, CADPS2, CAGE1, CALB1, CALB2, CALCB, CALCOCO1, CALCOCO2, CALD1, CALHM4, CALM1, CALM2,
CALM3, CALML4, CALN1, CALR, CALR3, CALU, CAMK1, CAMK1D, CAMK2B, CAMK2D, CAMK2G, CAMK2N1, CAMKK1, CAMKK2, CAMKMT, CAMKV, CAMLG, CAMP, CAMSAP1, CAMSAP2, CAMTA1, CAMTA2, CAND1, CAND2, CANT1,
CANX, CAP1, CAPG, CAPN1, CAPN10, CAPN12, CAPN13, CAPN14, CAPN15, CAPN2, CAPN5, CAPN7, CAPNS1, CAPRIN1, CAPRIN2, CAPS2, CAPSL, CAPZA1, CAPZA2, CAPZB, CARD10, CARD14, CARD19, CARD8, CARF,
CARHSP1, CARINH, CARM1, CARMIL1, CARMIL2, CARNMT1, CARNS1, CARS1, CARS2, CASC3, CASD1, CASK, CASKIN1, CASKIN2, CASP10, CASP2, CASP3, CASP4, CASP6, CASP7, CASP8, CASP9, CAST, CASTOR1, CASTOR2,
CASTOR3P, CASZ1, CAT, CATIP, CATSPER1, CATSPERD, CATSPERE, CATSPERG, CATSPERQ, CATSPERT, CATSPERZ, CAV1, CAV2, CBARP, CBFA2T2, CBFA2T3, CBFB, CBL, CBLB, CBLL1, CBLN2, CBLN3, CBR1, CBR4, CBX1,
CBX2, CBX3, CBX4, CBX5, CBX6, CBX7, CBX8, CBY1, CC2D1A, CC2D1B, CC2D2A, CC2D2B, CCAR1, CCAR2, CCBE1, CCDC102B, CCDC106, CCDC107, CCDC110, CCDC112, CCDC117, CCDC12, CCDC120, CCDC121, CCDC122,
CCDC124, CCDC125, CCDC126, CCDC127, CCDC13, CCDC134, CCDC136, CCDC137, CCDC138, CCDC14, CCDC140, CCDC142, CCDC146, CCDC148, CCDC149, CCDC15, CCDC150, CCDC157, CCDC158, CCDC159, CCDC160, CCDC163, CCDC167, CCDC169, CCDC171,
CCDC174, CCDC175, CCDC177, CCDC18, CCDC180, CCDC183, CCDC186, CCDC191, CCDC192, CCDC194, CCDC196, CCDC198, CCDC22, CCDC24, CCDC25, CCDC28A, CCDC28A-AS1, CCDC28B, CCDC3, CCDC30, CCDC32, CCDC34, CCDC38, CCDC40, CCDC43,
CCDC47, CCDC51, CCDC57, CCDC59, CCDC6, CCDC60, CCDC62, CCDC63, CCDC66, CCDC69, CCDC7, CCDC71, CCDC71L, CCDC73, CCDC74A, CCDC77, CCDC78, CCDC82, CCDC83, CCDC85A, CCDC85C, CCDC86, CCDC87, CCDC88A, CCDC88B,
CCDC88C, CCDC9, CCDC90B, CCDC91, CCDC92, CCDC93, CCDC97, CCDC9B, CCKAR, CCKBR, CCL14, CCL2, CCL27, CCL28, CCM2, CCM2L, CCN1, CCN2, CCN3, CCN5, CCNA2, CCNB1, CCNB1IP1, CCNB2, CCNB3,
CCNC, CCND1, CCND3, CCNDBP1, CCNE1, CCNE2, CCNF, CCNG1, CCNG2, CCNH, CCNI, CCNJ, CCNJL, CCNK, CCNL1, CCNL2, CCNO, CCNQ, CCNT1, CCNT2, CCNY, CCNYL1, CCP110, CCPG1, CCR3,
CCS, CCSAP, CCSER1, CCSER2, CCT2, CCT3, CCT4, CCT5, CCT6A, CCT6B, CCT7, CCT8, CCZ1, CCZ1B, CD109, CD164, CD164L2, CD209, CD226, CD24, CD247, CD274, CD276, CD2AP, CD2BP2,
CD300LG, CD302, CD320, CD37, CD4, CD44, CD46, CD47, CD55, CD58, CD59, CD6, CD63, CD72, CD80, CD81, CD82, CD8A, CD8B2, CD9, CD99, CD99L2, CDA, CDADC1, CDAN1,
CDC123, CDC14A, CDC14B, CDC16, CDC20, CDC20B, CDC23, CDC25A, CDC25B, CDC25C, CDC26, CDC27, CDC34, CDC37, CDC37L1, CDC40, CDC42, CDC42BPA, CDC42BPB, CDC42BPG, CDC42EP1, CDC42EP2, CDC42EP3, CDC42EP4, CDC42EP5,
CDC42SE1, CDC42SE2, CDC45, CDC50A, CDC5L, CDC6, CDC7, CDC73, CDCA2, CDCA3, CDCA4, CDCA5, CDCA7, CDCA7L, CDCA8, CDCP1, CDH10, CDH17, CDH20, CDH22, CDH23, CDH24, CDH26, CDH3, CDH4,
CDH7, CDHR1, CDHR2, CDHR3, CDIP1, CDIPT, CDK1, CDK10, CDK11A, CDK11B, CDK12, CDK13, CDK14, CDK16, CDK17, CDK18, CDK19, CDK2, CDK20, CDK2AP1, CDK2AP2, CDK3, CDK4, CDK5, CDK5R1,
CDK5R2, CDK5RAP1, CDK5RAP2, CDK5RAP3, CDK6, CDK7, CDK8, CDK9, CDKAL1, CDKL1, CDKL2, CDKL3, CDKL4, CDKN1A, CDKN1B, CDKN1C, CDKN2A, CDKN2AIP, CDKN2B, CDKN2C, CDKN2D, CDKN3, CDNF, CDO1, CDON,
CDPF1, CDR2, CDS1, CDS2, CDT1, CDV3, CDX2, CDYL, CEACAM1, CEACAM19, CEACAM20, CEACAM7, CEBPA, CEBPD, CEBPG, CEBPZ, CEBPZOS, CECR2, CELF1, CELF4, CELF5, CELF6, CELSR1, CELSR2, CELSR3,
CEMIP, CEMIP2, CEMP1, CENATAC, CEND1, CENPA, CENPB, CENPBD1P, CENPC, CENPE, CENPF, CENPH, CENPI, CENPK, CENPL, CENPM, CENPN, CENPO, CENPP, CENPQ, CENPS, CENPS-CORT, CENPT, CENPU, CENPV,
CENPW, CENPX, CEP104, CEP112, CEP120, CEP128, CEP131, CEP135, CEP15, CEP152, CEP162, CEP164, CEP170, CEP170B, CEP19, CEP192, CEP20, CEP250, CEP290, CEP295, CEP350, CEP41, CEP43, CEP44, CEP55,
CEP57, CEP57L1, CEP63, CEP68, CEP70, CEP72, CEP76, CEP78, CEP83, CEP85, CEP85L, CEP89, CEP95, CEP97, CEPT1, CERCAM, CERS1, CERS2, CERS4, CERS5, CERS6, CERT1, CES2, CES4A, CES5A,
CETN2, CETN3, CFAP107, CFAP119, CFAP184, CFAP20, CFAP206, CFAP20DC, CFAP210, CFAP221, CFAP251, CFAP263, CFAP276, CFAP298, CFAP298-TCP10L, CFAP36, CFAP410, CFAP418, CFAP43, CFAP44, CFAP45, CFAP46, CFAP52, CFAP54, CFAP57,
CFAP58, CFAP61, CFAP65, CFAP68, CFAP69, CFAP70, CFAP74, CFAP77, CFAP90, CFAP91, CFAP92, CFAP96, CFAP97, CFAP99, CFD, CFDP1, CFL1, CFL2, CFLAR, CFTR, CGB3, CGB7, CGGBP1, CGN, CGNL1,
CGREF1, CGRRF1, CH25H, CHAC1, CHAC2, CHAF1A, CHAF1B, CHAMP1, CHCHD1, CHCHD10, CHCHD2, CHCHD3, CHCHD4, CHCHD5, CHCHD6, CHCHD7, CHCT1, CHD1, CHD1L, CHD2, CHD3, CHD4, CHD5, CHD6, CHD7,
CHD8, CHD9, CHDH, CHEK1, CHEK2, CHERP, CHFR, CHGB, CHI3L1, CHIC2, CHID1, CHIT1, CHKA, CHKB, CHKB-CPT1B, CHLSN, CHM, CHML, CHMP1A, CHMP1B, CHMP2A, CHMP2B, CHMP3, CHMP4A, CHMP4B,
CHMP4C, CHMP5, CHMP6, CHMP7, CHN1, CHN2, CHODL, CHORDC1, CHP1, CHPF, CHPF2, CHPT1, CHRAC1, CHRD, CHRDL2, CHRM1, CHRM2, CHRM3, CHRM5, CHRNA2, CHRNA3, CHRNA4, CHRNA5, CHRNA7, CHRNA9,
CHRNB1, CHRNB2, CHRNB4, CHRNE, CHST10, CHST12, CHST13, CHST14, CHST15, CHST2, CHST3, CHST8, CHSY1, CHSY3, CHTF18, CHTF8, CHTOP, CHUK, CHURC1, CHURC1-FNTB, CIAO1, CIAO2A, CIAO2B, CIAO3, CIAPIN1,
CIART, CIB1, CIB2, CIB4, CIBAR1, CIC, CIDEA, CIDEB, CILK1, CILP2, CIMAP1B, CIMAP3, CIMIP2C, CIMIP5, CIMIP6, CINP, CIP2A, CIPC, CIRBP, CIRSR, CISD1, CISD2, CISD3, CISH, CIT,
CITED1, CITED2, CITED4, CIZ1, CKAP2, CKAP2L, CKAP4, CKAP5, CKB, CKLF, CKLF-CMTM1, CKMT2, CKS1B, CKS2, CLASP1, CLASP2, CLASRP, CLBA1, CLCF1, CLCN1, CLCN2, CLCN3, CLCN4, CLCN5, CLCN7,
CLDN1, CLDN10, CLDN11, CLDN12, CLDN16, CLDN3, CLDN4, CLDN7, CLDN8, CLDND1, CLDND2, CLEC12B, CLEC16A, CLEC2A, CLEC2L, CLEC3B, CLGN, CLHC1, CLIC1, CLIC2, CLIC4, CLIC5, CLINT1, CLIP1, CLIP2,
CLIP4, CLK1, CLK2, CLK3, CLK4, CLMN, CLMP, CLN3, CLN5, CLN6, CLN8, CLNK, CLNS1A, CLOCK, CLP1, CLPB, CLPP, CLPSL1, CLPSL2, CLPTM1, CLPTM1L, CLPX, CLSTN1, CLSTN2, CLSTN3,
CLTA, CLTB, CLTC, CLTCL1, CLU, CLUH, CLUL1, CLVS1, CLXN, CLYBL, CMAS, CMBL, CMC1, CMC2, CMIP, CMKLR1, CMPK1, CMPK2, CMSS1, CMTM3, CMTM4, CMTM6, CMTM7, CMTM8, CMTR1,
CMTR2, CMYA5, CNBD2, CNBP, CNDP1, CNDP2, CNEP1R1, CNGA1, CNGA4, CNIH1, CNIH2, CNIH3, CNIH4, CNKSR2, CNKSR3, CNN2, CNN3, CNNM1, CNNM2, CNNM3, CNNM4, CNOT1, CNOT10, CNOT11, CNOT12,
CNOT2, CNOT3, CNOT4, CNOT6, CNOT6L, CNOT7, CNOT8, CNOT9, CNP, CNPPD1, CNPY1, CNPY2, CNPY3, CNPY4, CNR1, CNRIP1, CNST, CNTD1, CNTLN, CNTN1, CNTN2, CNTN3, CNTN4, CNTNAP2, CNTNAP3C,
CNTNAP5, CNTRL, COA1, COA3, COA4, COA5, COA6, COA7, COA8, COASY, COBL, COBLL1, COCH, COG1, COG2, COG3, COG4, COG5, COG6, COG7, COG8, COIL, COL11A2, COL12A1, COL13A1,
COL14A1, COL16A1, COL18A1, COL19A1, COL1A1, COL22A1, COL23A1, COL25A1, COL26A1, COL27A1, COL28A1, COL2A1, COL4A1, COL4A2, COL4A5, COL4A6, COL5A1, COL6A1, COL8A2, COL9A1, COL9A2, COL9A3, COLEC11, COLEC12, COLGALT1,
COMMD1, COMMD10, COMMD2, COMMD3, COMMD3-BMI1, COMMD4, COMMD5, COMMD6, COMMD7, COMMD8, COMMD9, COMT, COMTD1, COP1, COPA, COPB1, COPB2, COPE, COPG1, COPG2, COPRS, COPS2, COPS3, COPS4, COPS5,
COPS6, COPS7A, COPS7B, COPS8, COPS9, COPZ1, COPZ2, COQ10A, COQ10B, COQ3, COQ4, COQ5, COQ6, COQ7, COQ8A, COQ8B, COQ9, CORO1B, CORO1C, CORO2A, CORO2B, CORO6, CORO7, CORO7-PAM16, COTL1,
COX10, COX11, COX14, COX15, COX16, COX17, COX18, COX19, COX20, COX4I1, COX5A, COX5B, COX6A1, COX6B1, COX6C, COX7A2, COX7A2L, COX7B, COX7C, COX8A, COXFA4, COXFA4L2, COXFA4L3, CPAP, CPD,
CPE, CPEB1, CPEB2, CPEB3, CPEB4, CPED1, CPLANE1, CPLANE2, CPLX1, CPLX2, CPM, CPNE1, CPNE3, CPNE4, CPNE5, CPNE7, CPNE8, CPNE9, CPOX, CPPED1, CPQ, CPSF1, CPSF2, CPSF3, CPSF4,
CPSF6, CPSF7, CPT1A, CPT1C, CPTP, CPVL, CR1L, CRABP1, CRABP2, CRACD, CRACDL, CRACR2B, CRADD, CRAMP1, CRAT, CRB3, CRBN, CRCP, CREB1, CREB3, CREB3L1, CREB3L2, CREB3L4, CREB5, CREBBP,
CREBL2, CREBRF, CREBZF, CREG2, CRELD1, CREM, CRHR1, CRIM1, CRIPAK, CRIPT, CRIPTO, CRISP3, CRISPLD1, CRK, CRKL, CRLF1, CRLF3, CRLS1, CRMP1, CRNKL1, CROT, CRPPA, CRTAM, CRTAP, CRTC1,
CRTC2, CRTC3, CRY1, CRY2, CRYBA2, CRYBG1, CRYBG2, CRYBG3, CRYL1, CRYM, CRYZ, CRYZL1, CS, CSAD, CSDE1, CSE1L, CSF3R, CSGALNACT1, CSGALNACT2, CSH2, CSHL1, CSK, CSKMT, CSMD3, CSNK1A1,
CSNK1D, CSNK1E, CSNK1G1, CSNK1G2, CSNK1G3, CSNK2A1, CSNK2A2, CSNK2B, CSPG5, CSPP1, CSRNP1, CSRNP2, CSRNP3, CSRP1, CSRP2, CST6, CST9, CSTA, CSTB, CSTF1, CSTF2, CSTF2T, CSTF3, CSTPP1, CT62,
CTBP1, CTBP2, CTBS, CTC1, CTCF, CTDNEP1, CTDP1, CTDSP1, CTDSP2, CTDSPL, CTDSPL2, CTH, CTHRC1, CTIF, CTNNA1, CTNNA2, CTNNA3, CTNNAL1, CTNNB1, CTNNBIP1, CTNNBL1, CTNND1, CTNND2, CTNS, CTPS1,
CTPS2, CTR9, CTSA, CTSB, CTSC, CTSD, CTSF, CTSH, CTSO, CTSV, CTSZ, CTTN, CTTNBP2, CTTNBP2NL, CTU1, CTU2, CTXND1, CUBN, CUEDC1, CUEDC2, CUL1, CUL2, CUL3, CUL4A, CUL4B,
CUL5, CUL7, CUL9, CUTA, CUTC, CUX1, CUX2, CUZD1, CWC15, CWC22, CWC25, CWC27, CWF19L1, CWF19L2, CWH43, CXADR, CXCL1, CXCL11, CXCL12, CXCL13, CXCL16, CXCL2, CXCL3, CXCL6, CXCL8,
CXCL9, CXCR4, CXCR6, CXorf38, CXorf58, CXXC1, CXXC4, CXXC5, CYB561, CYB561A3, CYB561D1, CYB561D2, CYB5A, CYB5B, CYB5D1, CYB5D2, CYB5R1, CYB5R2, CYB5R3, CYB5R4, CYB5R5, CYBC1, CYC1, CYCS, CYFIP1,
CYFIP2, CYGB, CYLD, CYP1A1, CYP1B1, CYP20A1, CYP24A1, CYP26A1, CYP26B1, CYP27A1, CYP27B1, CYP2C8, CYP2E1, CYP2J2, CYP2R1, CYP2U1, CYP2W1, CYP39A1, CYP3A43, CYP3A5, CYP46A1, CYP4B1, CYP4F11, CYP4F12, CYP4F22,
CYP4F3, CYP4F8, CYP4V2, CYP51A1, CYP7A1, CYP7B1, CYREN, CYRIA, CYRIB, CYSRT1, CYSTM1, CYTH1, CYTH2, CYTH3, CYTH4, CYTIP, CZIB, D2HGDH, DAAM1, DAAM2, DAB1, DAB2, DAB2IP, DACH1, DACT1,
DACT2, DACT3, DAD1, DAG1, DAGLA, DAGLB, DALRD3, DAND5, DAP, DAP3, DAPK1, DAPK2, DAPK3, DARS1, DARS2, DAXX, DAZAP1, DAZAP2, DAZL, DBF4, DBF4B, DBI, DBN1, DBNDD1, DBNDD2,
DBNL, DBP, DBR1, DBT, DBX1, DCAF1, DCAF10, DCAF11, DCAF12, DCAF13, DCAF15, DCAF16, DCAF17, DCAF4, DCAF5, DCAF6, DCAF7, DCAF8, DCAKD, DCBLD1, DCBLD2, DCDC2, DCDC2C, DCHS2, DCK,
DCLK1, DCLK2, DCLRE1A, DCLRE1B, DCLRE1C, DCN, DCP1A, DCP1B, DCP2, DCPH1, DCTD, DCTN1, DCTN2, DCTN3, DCTN4, DCTN5, DCTN6, DCTPP1, DCUN1D1, DCUN1D2, DCUN1D3, DCUN1D4, DCUN1D5, DCXR, DDA1,
DDB1, DDB2, DDC, DDHD1, DDHD2, DDI2, DDIAS, DDIT3, DDIT4, DDN, DDO, DDOST, DDR1, DDR2, DDRGK1, DDX1, DDX10, DDX11, DDX17, DDX18, DDX19A, DDX19B, DDX21, DDX23, DDX24,
DDX25, DDX27, DDX31, DDX39A, DDX39B, DDX3X, DDX3Y, DDX41, DDX42, DDX46, DDX47, DDX49, DDX5, DDX50, DDX51, DDX52, DDX54, DDX55, DDX56, DDX59, DDX6, DDX60, DDX60L, DEAF1, DECR1,
DECR2, DEDD, DEDD2, DEF6, DEF8, DEFB121, DEFB132, DEFB134, DEGS1, DEGS2, DELE1, DELEC1, DEMA1, DENND11, DENND1A, DENND1B, DENND2A, DENND2B, DENND2C, DENND2D, DENND3, DENND4A, DENND4B, DENND4C, DENND5A,
DENND5B, DENND6A, DENND6B, DENR, DEPDC1, DEPDC1B, DEPDC4, DEPDC5, DEPDC7, DEPP1, DEPTOR, DERA, DERL1, DERL2, DERL3, DERPC, DESI1, DESI2, DET1, DFFA, DFFB, DGAT1, DGAT2, DGCR2, DGCR6L,
DGCR8, DGKA, DGKD, DGKE, DGKG, DGKH, DGKI, DGKQ, DGKZ, DGLUCY, DGUOK, DHCR24, DHCR7, DHDDS, DHDH, DHFR, DHFR2, DHODH, DHPS, DHRS1, DHRS11, DHRS12, DHRS13, DHRS2, DHRS3,
DHRS4, DHRS4L2, DHRS7, DHRS7B, DHRSX, DHTKD1, DHX15, DHX16, DHX29, DHX30, DHX32, DHX33, DHX34, DHX35, DHX36, DHX37, DHX38, DHX40, DHX57, DHX8, DHX9, DIABLO, DIAPH1, DIAPH2, DIAPH3,
DICER1, DIDO1, DIMT1, DIO2, DIO3, DIP2A, DIP2B, DIP2C, DIP2C-AS1, DIPK1A, DIPK1B, DIPK2A, DIRAS1, DIRAS2, DIS3, DIS3L, DIS3L2, DISC1, DISP1, DISP2, DISP3, DIXDC1, DKC1, DKFZp434P228, DKK2,
DLAT, DLD, DLEU1, DLG1, DLG2, DLG4, DLG5, DLGAP1, DLGAP3, DLGAP4, DLGAP5, DLK2, DLL1, DLL3, DLL4, DLST, DLX1, DLX2, DLX3, DLX4, DLX5, DLX6, DMAC2, DMAC2L, DMAP1,
DMC1, DMD, DMGDH, DMKN, DMPK, DMRT1, DMRT2, DMRT3, DMRTA1, DMRTC2, DMTF1, DMWD, DMXL1, DMXL2, DNA2, DNAAF1, DNAAF10, DNAAF11, DNAAF19, DNAAF3, DNAAF4, DNAAF5, DNAAF6, DNAAF8, DNAAF9,
DNAH10, DNAH11, DNAH12, DNAH14, DNAH17, DNAH2, DNAH5, DNAH7, DNAH8, DNAI1, DNAI2, DNAI3, DNAI4, DNAI7, DNAJA1, DNAJA2, DNAJA3, DNAJA4, DNAJB1, DNAJB11, DNAJB12, DNAJB13, DNAJB14, DNAJB2, DNAJB4,
DNAJB5, DNAJB6, DNAJB9, DNAJC1, DNAJC10, DNAJC11, DNAJC12, DNAJC13, DNAJC14, DNAJC16, DNAJC17, DNAJC18, DNAJC19, DNAJC2, DNAJC21, DNAJC22, DNAJC24, DNAJC25, DNAJC25-GNG10, DNAJC27, DNAJC28, DNAJC30, DNAJC4, DNAJC5, DNAJC5B,
DNAJC6, DNAJC7, DNAJC8, DNAJC9, DNAL1, DNALI1, DNASE1, DNASE1L1, DNASE1L3, DNASE2, DNASE2B, DNER, DNHD1, DNLZ, DNM1, DNM1L, DNM2, DNM3, DNMBP, DNMT1, DNMT3A, DNMT3B, DNPEP, DNPH1, DNTTIP1,
DNTTIP2, DOC2A, DOC2B, DOCK10, DOCK11, DOCK3, DOCK4, DOCK5, DOCK7, DOCK8, DOCK9, DOHH, DOK1, DOK4, DOK7, DOLK, DOLPP1, DONSON, DOP1A, DOP1B, DORIP1, DOT1L, DPAGT1, DPCD, DPF1,
DPF2, DPF3, DPH1, DPH2, DPH3, DPH5, DPH6, DPH7, DPM1, DPM2, DPM3, DPP10, DPP3, DPP4, DPP6, DPP7, DPP8, DPP9, DPPA5, DPY19L1, DPY19L2, DPY19L3, DPY19L4, DPY30, DPYD,
DPYS, DPYSL2, DPYSL3, DPYSL5, DR1, DRAM1, DRAM2, DRAP1, DRAXIN, DRC10, DRC12, DRC4, DRC5, DRC8, DRC9, DRD1, DRD3, DRD4, DRG1, DRG2, DRGX, DROSHA, DSC1, DSC2, DSC3,
DSCAM, DSCAML1, DSCC1, DSE, DSG2, DSN1, DST, DSTN, DSTYK, DTD1, DTD2, DTL, DTNA, DTNB, DTNBP1, DTWD1, DTWD2, DTX1, DTX3, DTX3L, DTX4, DTYMK, DUOX1, DUOXA1, DUS1L,
DUS2, DUS3L, DUS4L, DUSP1, DUSP10, DUSP11, DUSP12, DUSP13B, DUSP14, DUSP15, DUSP16, DUSP18, DUSP19, DUSP2, DUSP23, DUSP28, DUSP4, DUSP5, DUSP6, DUSP7, DUSP8, DUSP9, DUT, DVL1, DVL3,
DXO, DYM, DYNC1H1, DYNC1I1, DYNC1I2, DYNC1LI1, DYNC1LI2, DYNC2H1, DYNC2I1, DYNC2I2, DYNC2LI1, DYNLL1, DYNLL2, DYNLRB1, DYNLRB2, DYNLT1, DYNLT2, DYNLT2B, DYNLT3, DYRK1A, DYRK1B, DYRK2, DYRK3, DYRK4, DYSF,
DZANK1, DZIP1L, DZIP3, E2F1, E2F2, E2F3, E2F4, E2F5, E2F6, E2F7, E2F8, E4F1, EAF1, EAF2, EAPP, EARS2, EBAG9, EBF1, EBF3, EBF4, EBNA1BP2, EBPL, ECD, ECE1, ECE2,
ECEL1, ECH1, ECHDC1, ECHDC2, ECHDC3, ECHS1, ECI1, ECI2, ECPAS, ECSIT, ECT2, EDAR, EDARADD, EDC3, EDC4, EDDM13, EDEM1, EDEM2, EDEM3, EDF1, EDN1, EDN2, EDN3, EDNRA, EDRF1,
EEA1, EED, EEF1A1, EEF1A2, EEF1AKMT1, EEF1AKMT2, EEF1AKMT3, EEF1AKMT4, EEF1AKMT4-ECE2, EEF1B2, EEF1D, EEF1G, EEF2, EEF2K, EEF2KMT, EEFSEC, EEIG1, EEIG2, EEPD1, EFCAB10, EFCAB11, EFCAB13, EFCAB14, EFCAB5, EFCAB6,
EFCAB7, EFCC1, EFEMP1, EFEMP2, EFHB, EFHC1, EFHC2, EFHD1, EFHD2, EFL1, EFNA1, EFNA2, EFNA3, EFNA4, EFNA5, EFNB1, EFNB2, EFNB3, EFR3B, EFTUD2, EGF, EGFL7, EGFLAM, EGFR, EGLN1
